Organism: Homo sapiens
Source: Enrichr library Jensen COMPARTMENTS
Set type: proteins located in a subcellular compartment
Resource: http://compartments.jensenlab.org/

Genes (16):
HMGCR, PARP1, CASP7, FOXO3, MAP2K5, ATF1, CASP3, JUN, PLAUR, PLAU, TRAF3, AIFM3, IRS1, PIR, PTPN13, RIPK3

Gene set: Cytoplasmic nucleosome
